# TG(15:0/20:3n6/20:3(5Z,8Z,11Z))

Organism: Homo sapiens
Source: Harmonizome dataset HMDB Metabolites of Enzymes
Set type: metabolite
Association: protein-metabolite associations by manual literature curation
Measurement: association by literature curation

Genes (34):
- MOGAT2 (monoacylglycerol O-acyltransferase 2)
- APOC3 (apolipoprotein C3)
- LIPA (lipase A, lysosomal acid type)
- CD36 (CD36 molecule (CD36 blood group))
- PNPLA4 (patatin like domain 4, phospholipase and triacylglycerol lipase)
- PNPLA3 (patatin like domain 3, 1-acylglycerol-3-phosphate O-acyltransferase)
- PNLIPRP2 (pancreatic lipase related protein 2 (gene/pseudogene))
- LIPE (lipase E, hormone sensitive type)
- P4HB (prolyl 4-hydroxylase subunit beta)
- CPT1A (carnitine palmitoyltransferase 1A)
- LPL (lipoprotein lipase)
- APOA5 (apolipoprotein A5)
- APOA4 (apolipoprotein A4)
- CES1 (carboxylesterase 1)
- CETP (cholesteryl ester transfer protein)
- APOB (apolipoprotein B)
- MGLL (monoglyceride lipase)
- CPT1B (carnitine palmitoyltransferase 1B)
- LIPF (lipase F, gastric type)
- LIPC (lipase C, hepatic type)
- SLC27A1 (solute carrier family 27 member 1)
- DGAT2 (diacylglycerol O-acyltransferase 2)
- CEL (carboxyl ester lipase)
- PNLIPRP1 (pancreatic lipase related protein 1)
- PLB1 (phospholipase B1)
- APOA1 (apolipoprotein A1)
- MTTP (microsomal triglyceride transfer protein)
- MOGAT3 (monoacylglycerol O-acyltransferase 3)
- APOE (apolipoprotein E)
- LIPG (lipase G, endothelial type)
- MOGAT1 (monoacylglycerol O-acyltransferase 1)
- CPT2 (carnitine palmitoyltransferase 2)
- PNLIP (pancreatic lipase)
- DGAT1 (diacylglycerol O-acyltransferase 1)

Link: http://www.hmdb.ca/metabolites/HMDB43493
